# GO0042277 peptide binding

Organism: Mus musculus
Source: miEAA, miRWalk GO mature

microRNAs (19):
mmu-let-7b-5p, mmu-miR-124-3p, mmu-miR-133a-3p, mmu-miR-149-5p, mmu-miR-181a-5p, mmu-miR-19b-3p, mmu-miR-223-3p, mmu-miR-24-3p, mmu-miR-26a-5p, mmu-miR-297a-5p, mmu-miR-301b-3p, mmu-miR-30e-5p, mmu-miR-340-5p, mmu-miR-34b-5p, mmu-miR-362-5p, mmu-miR-425-5p, mmu-miR-541-5p, mmu-miR-7b-5p, mmu-miR-9-5p
